Organism: Saccharomyces cerevisiae S288C
Source: Alliance of Genome Resources disease annotations
Evidence codes: IEA electronic annotation

Associated genes (1):
- YLR001C (uncharacterized protein): implicated via orthology, IEA based on TGFBI (Hsa)

Disease: epithelial basement membrane dystrophy
An epithelial and subepithelial dystrophy that is characterized by sheet-like areas of basement membrane originating from the basal epithelial cells of the corneal epithelium and extending superficially into the epithelium.
Identifier: DOID:0060447
Synonyms: anterior basement membrane corneal dystrophy; Cogan corneal dystrophy; corneal dystrophy, Cogan type; Corneal Dystrophy, Map-Dot-Fingerprint Type; EBMD; map-dot-fingerprint dystrophy of cornea
Parent terms: is a autosomal dominant disease; is a Cogan syndrome; is a epithelial and subepithelial dystrophy
